GO term: adenylate cyclase-inhibiting dopamine receptor signaling pathway
Species: Xenopus tropicalis
Database: Gene Ontology annotations
Description: An adenylate cyclase-inhibiting G protein-coupled receptor signaling pathway initiated by dopamine binding to its receptor, and ending with the regulation of a downstream cellular process.
Identifier: GO:0007195
Synonyms: dopamine receptor, adenylate cyclase inhibiting pathway; dopamine receptor, adenylyl cyclase inhibiting pathway; inhibition of adenylate cyclase activity by dopamine receptor signalling pathway
Parent terms: is a adenylate cyclase-inhibiting G protein-coupled receptor signaling pathway; is a G protein-coupled dopamine receptor signaling pathway
Aspect: biological process
Evidence codes: IBA biological aspect of ancestor; IEA electronic annotation

Genes annotated directly (2):
- drd2 (dopamine receptor D2): acts upstream of or within, IEA | involved in, IBA
- drd4 (dopamine receptor D4): acts upstream of or within, IEA | involved in, IBA
